Organism: Homo sapiens
Source: Gene Ontology annotations
Aspect: biological process
Evidence codes: IBA biological aspect of ancestor; IDA direct assay; IEA electronic annotation; IGI genetic interaction; IMP mutant phenotype; ISS sequence or structural similarity; NAS non-traceable author statement; TAS traceable author statement

Genes annotated directly (19):
- SIRT3 (sirtuin 3): involved in, IDA PMID:36815302
- RCC1L (RCC1 like): involved in, IMP PMID:28746876; IBA; IEA
- MIGA1 (mitoguardin 1): involved in, IDA PMID:26711011; IEA; IBA
- FUNDC1 (FUN14 domain containing 1): involved in, IGI with FB:FBgn0026479, FB:FBgn0029891, FB:FBgn0032200 PMID:37931419
- BCL2A1 (BCL2 related protein A1): involved in, IBA
- GDAP1 (ganglioside induced differentiation associated protein 1): involved in, IMP PMID:21753178; IBA
- MFN2 (mitofusin 2): involved in, NAS PMID:11181170; IMP PMID:23921378; IGI with TRABD PMID:38843396; IEA; 2 more
- MFN1 (mitofusin 1): involved in, IMP PMID:12759376; IDA PMID:20436456; IMP PMID:23921378; IMP PMID:27920125; 3 more
- MIGA2 (mitoguardin 2): involved in, IDA PMID:26711011; IGI with TRABD PMID:38843396; IEA; IBA
- THG1L (tRNA-histidine guanylyltransferase 1 like): involved in, IDA PMID:25008184
- BAX (BCL2 associated X, apoptosis regulator): involved in, IDA PMID:14769861; IBA
- USP30 (ubiquitin specific peptidase 30): involved in, ISS; IEA
- TRABD (TraB domain containing): involved in, IMP PMID:38843396
- CHCHD3 (coiled-coil-helix-coiled-coil-helix domain containing 3): involved in, IMP PMID:21081504
- OPA1: involved in, TAS PMID:12509422; IDA PMID:17545159; IMP PMID:20185555; IMP PMID:20436456; 2 more
- PARL (presenilin associated rhomboid like): involved in, IEA
- NME3 (NME/NM23 nucleoside diphosphate kinase 3): involved in, IMP PMID:30587587; IDA PMID:37584589
- MCL1 (MCL1 apoptosis regulator, BCL2 family member): involved in, IBA
- PLD6 (phospholipase D family member 6): involved in, IMP PMID:17028579; IGI with TRABD PMID:38843396

Shown not to apply (2):
- MIEF2: involved in, IMP PMID:23921378
- MIEF1: involved in, IMP PMID:23921378

Further genes annotated to more specific terms (4):
MIMS1 OMA1 STOML2 YME1L1

GO term: mitochondrial fusion
Merging of two or more mitochondria within a cell to form a single compartment.
Identifier: GO:0008053
Synonyms: mitochondrion fusion
Parent terms: is a mitochondrion organization; is a organelle fusion
Child terms with annotated genes: stress-induced mitochondrial fusion (2); mitochondrial outer membrane fusion (1); mitochondrial inner membrane fusion (4)
